# polymyalgia rheumatica

Organism: Rattus norvegicus
Source: Rat Genome Database disease ontology annotations
Evidence codes: ISO sequence orthology

A collagen disease that is characterized by pain, stiffness, and tenderness of the proximal muscle groups including the shoulder, pelvic girdle and the neck.

Genes annotated directly (5):
- Mbl2 (mannose binding lectin 2): ISO PMID:12375325
- Pecam1 (platelet and endothelial cell adhesion molecule 1): ISO PMID:22211720
- Hfe (homeostatic iron regulator): ISO PMID:30657865
- Crp (C-reactive protein): treatment, ISO PMID:2859021
- Mmp3 (matrix metallopeptidase 3): ISO PMID:11796404

Shown not to apply (1):
- Crh (corticotropin releasing hormone): no association, ISO PMID:12051390

Identifier: DOID:853
Synonyms: Forestier Certonciny Syndrome; Peri-Extra-Articular Rheumatism; Rhizomelic Pseudopolyarthritides; Rhizomelic Pseudopolyarthritis
Parent terms: is a rheumatic disease; is a myopathy; is a primary immunodeficiency disease; is a collagen disease
